Organism: Homo sapiens
Source: Human Phenotype Ontology gene annotations

Genes with this phenotype in their diseases (5):
- ANGPTL6 (angiopoietin like 6): Familial cerebral saccular aneurysm (ORPHA:231160, frequent)
- COL3A1 (collagen type III alpha 1 chain): Familial cerebral saccular aneurysm (ORPHA:231160, frequent)
- ENG (endoglin): Familial cerebral saccular aneurysm (ORPHA:231160, frequent)
- TGFBR3 (transforming growth factor beta receptor 3): Familial cerebral saccular aneurysm (ORPHA:231160, frequent)
- THSD1 (thrombospondin type 1 domain containing 1): Familial cerebral saccular aneurysm (ORPHA:231160, frequent)

Further genes annotated to more specific terms (1):
- HES7 (hes family bHLH transcription factor 7)

Phenotype: Abnormal circle of Willis morphology
An anomaly of the circle of Willis, also known as the cerebral arterial circle.
Identifier: HP:0012518
Synonyms: Abnormality of the cerebral arterial circle
Parent terms: is a Abnormal cerebral artery morphology
Child terms with annotated genes: Abnormal posterior circulating artery morphology (1)
